# PRDM6 (PR/SET domain 6)

Organism: Homo sapiens
Source: ChEA3 tissue library, retina
Content: genes co-expressed with the factor in samples of this tissue

Co-expressed genes (300):
SCN11A ZNF169 MEIG1 KCNK10 ABCB4 RP11-44D5.1 MTND5P28 CTC-250P20.1 FUT1 CCDC158 AP006285.1 AP006285.2 SERTAD4BP ODAD2 IRGM TTC6 RP11-44F14.1 PLG RP11-678L1.1 RHD CH17-164J11.1 KRTAP5-11 CLEC2D RPS4XP5 C2orf92
SHE SIGLECL1 PDE3B NBEAP1 MTND1P10 LRRD1 ADGRF5P1 C12orf56 ZNF812P CFAP299 FLG2 NOSTRIN ERVFRD-3 FAM180B GFI1B PLEKHA8P1 OR2L5 TAMM41 AC012513.4 ZP2 CCN6 ZC3H8 BCORP1 OTOA RP11-639F1.3
OR5BK1P LHCGR STK31 PRKY LEF1 C4orf17 AC010980.2 RP11-15J10.8 TAL1 HMGB4 TEX35 CYP3A4 RP11-386I23.1 RP11-47I22.4 SORCS3 CDH9 AP005901.1 DNAH11 PLA2G2D XCR1 LPAR6 RNF17 KIAA2012 RP5-1198O20.5 FCRLA
RFX4 AC027612.3 RP11-167N24.3 MCM9 RPL7L1P10 CFTR STOML3 TPTE2P6 CTD-2521M24.4 BMS1P8 THAP12P9 SLCO4C1 RP11-271K11.5 ACADL ARPP21 SRARP GLYATL1P4 LAX1 CYP4F8 ZNF37BP PDE1B MGAM NANOG CCDC81 CD3G
AC024560.3 BCL2L15 OR51G1 ZBTB8B ADRB3 CD40LG RP11-29O13.1 HMGB1P17 ARL11 SH2D4B KEL MOBP ADAT2 C1orf94 TPRXL PAX1 SEPTIN14 ZDHHC15 LMNTD1 SLC25A34 ADH6 MTND4P22 CLEC1A CEP164P1 LRRC74B
EFCAB5 MTCO2P31 TRPM8 ARHGAP42P4 ENPP7P8 GSDMB FAM216B ARL10 WFDC12 GBP5 ACSBG1 POLR1HASP TRGV8 CD84 ANGPT4 ZNF200 XRCC2 ADCY10 MTCYBP16 TTC34 LPAL2 TCEANC2 APELA FER1L5 GK5
DPPA4 FOXD4L5 EPS15P1 MTND5P3 TPTE2P2 OPRM1 PACRGL ANKUB1 MTERF1 BTN1A1 TCEAL4P1 SPATA21 OR2T34 SFXN2 PDE10A DYTN RP11-402K9.1 HPX SMR3B SLC16A1P1 OFCC1 MMRN2 PTGIR MTND4P34 AC079248.1
P2RX7 CLEC7A ZBTB8A MARCKSL1P2 ANKRD20A5P LILRA6 AC009091.1 GATAD1 FAM181B SMIM35 FHAD1 RP11-9J18.1 ANXA13 LHFPL7 FLT4 GPR83 RP11-646I6.3 FCRL3 RP11-61D1.3 USHBP1 CATSPERB SIMC1 FADS6 TPO TSPAN19
GOLGA6L7 NOX5 NUDT16L2P AR CCDC38 BNIP5 MEIOC MTND5P16 ENTPD1 EPPIN SLC25A40 FMO5 RP11-813B8.1 LGALS14 ADGRE4P HLA-DQB2 SPP2 ZC3H12D C1orf210 AKNAD1 CD1E RP11-568K15.1 PRSS1 AP002962.1 ADGRF2P
SPATA2P1 RP4-569D19.5 PLA2G4F ZNF774 HPSE ZNF519P1 POLR2J2 TMCO5B C9orf152 PATE2 MTND1P15 HLA-DOA TAT IFNW1 RP11-407P18.1 OR1L4 TTC16 SULT1C5P RNASE9 MTCO3P4 ADGRD1 LRRC37A9P MTCO3P24 OR52J1P SCML4
MTCYBP7 CUX2P1 FAM221A TSPY3 KRTAP3-4P ZNF619 CYP4F11 RP11-527L4.9 SPTA1 OR52B1P OR7E99P DDX4 FGF13 H2ACP1 RBMY2OP RP11-321E2.12 ZG16 RP11-805L22.2 CTD-2206N4.4 ATAD3C TNFRSF13C RP11-15G8.1 AC156455.2 MTND2P4 MROH2B
MTCYBP14 KRTAP26-1 OR4N2 LYPLA2P3 CHRM5 MTATP6P19 TPTE2 IL2RA RP4-810F7.1 LRRC77P FAM197Y8 FRG2FP ST13P12 CTSE IGHVII-51-2 ARHGAP15 RP1-296G17.3 COL28A1 OR1L1 BEST3 SYCP1 NEK5 CFAP251 GPRASP3P1 PRDM7
